Gene set: Otospondylomegaepiphyseal dysplasia ORPHA:1427
Species: Homo sapiens
Database: Enrichr library Orphanet Augmented 2021
Set type: genes associated with a disease
Resource: http://www.orphadata.org/

Genes (101):
AC138969, MATCAP1, ZC3H7B, MAPK8IP3, FBXL19, TSC2, CLIP3, APC2, PPFIA4, SLC4A3, TAF1C, B4GALNT4, HSF4, VARS2, ARHGEF25, SCNN1D, SCAF1, CDH24, MAP3K10, ZDHHC11, INTS1, SH2B1, YJEFN3, CHD5, PPFIA3,
PELP1, KIFC2, PLCG1, TAOK2, WIZ, CNTNAP1, NUMBL, FRS3, MEGF8, SNRNP70, CELSR3, SEMA6C, ABCA2, SLC16A8, BRSK1, PKD1P1, RHBDL1, ASIC3, ATP6V1G2, SLC9A5, EXTL1, CADM4, ADAM11, SLC26A10P, NPIPA1,
AMH, DLG4, BSN, CERS1, GNB3, TMPRSS5, FAM171A2, ACAP3, ZBTB12, PKD1, ADAMTS13, GIGYF1, GRIK5, MAPK12, PIANP, GPSM1, ANKRD24, ANO8, KLC2, MTA1, LRRC4B, NYAP1, SGSM2, PKD1P6, CIC,
LLGL1, NEURL4, ITGA7, RAB11FIP3, SIN3B, PCBP4, ARHGAP33, SCRIB, AJM1, PRRC2A, COL11A2, ADGRB2, ANKRD13B, MAPK11, SYNGAP1, TNPO2, HCN2, ZNF512B, PAQR6, TMEM240, NLGN2, DMPK, PSD2, ASPNAT, ATN1,
EVI5L
